# heart valve development

Organism: Canis lupus familiaris
Source: Gene Ontology annotations
Aspect: biological process
Evidence codes: ISS sequence or structural similarity

The progression of a heart valve over time, from its formation to the mature structure. A heart valve is a structure that restricts the flow of blood to different regions of the heart and forms from an endocardial cushion.

Genes annotated directly (1):
- SOX9 (SRY-box transcription factor 9): involved in, ISS

Further genes annotated to more specific terms (33):
ACVR1, ADAMTS19, ADAMTS5, BMP4, BMPR1A, BMPR2, DLL4, ELN, EMILIN1, GATA3, GATA4, GATA5, GJA5, HEY2, HEYL, JAG1, MRPL17, NOTCH1, NOTCH2, SHOX2, SLIT3, SMAD4, SMAD6, SOX4, STRA6,
TBX20, TGFB1, TGFB2, TGFBR2, TIE1, TNFRSF1B, TWIST1, ZFPM1

Identifier: GO:0003170
Synonyms: cardiac valve development
Parent terms: is a animal gross anatomical part developmental process; part of heart development
Child terms with annotated genes: atrioventricular valve development (19); sinoatrial valve development (1); coronary sinus valve development (1); heart valve morphogenesis (32); semi-lunar valve development (26); cell proliferation involved in heart valve development (1)
